Organism: Candidozyma auris
Source: Gene Ontology annotations
Aspect: molecular function
Evidence codes: IEA electronic annotation

Genes annotated directly (2):
- B9J08_001173: enables, IEA
- B9J08_004747: enables, IEA

Further genes annotated to more specific terms (7):
B9J08_002850, B9J08_000752, CJI97_002991, CJI97_004705, B9J08_002917, CJI97_002906, CJI97_001655

GO term: protein lysine deacetylase activity
Catalysis of the reaction: Removal of an acetyl group from a lysine residue in a protein.
Identifier: GO:0033558
Synonyms: protein deacetylase activity
Parent terms: is a deacetylase activity; is a catalytic activity, acting on a protein
Child terms with annotated genes: histone deacetylase activity (8)
